Organism: Homo sapiens
Source: Harmonizome dataset HMDB Metabolites of Enzymes
Set type: metabolite
Association: protein-metabolite associations by manual literature curation
Measurement: association by literature curation

Genes (34):
- APOA1 (apolipoprotein A1)
- APOA4 (apolipoprotein A4)
- APOA5 (apolipoprotein A5)
- APOB (apolipoprotein B)
- APOC3 (apolipoprotein C3)
- APOE (apolipoprotein E)
- CD36 (CD36 molecule (CD36 blood group))
- CEL (carboxyl ester lipase)
- CES1 (carboxylesterase 1)
- CETP (cholesteryl ester transfer protein)
- CPT1A (carnitine palmitoyltransferase 1A)
- CPT1B (carnitine palmitoyltransferase 1B)
- CPT2 (carnitine palmitoyltransferase 2)
- DGAT1 (diacylglycerol O-acyltransferase 1)
- DGAT2 (diacylglycerol O-acyltransferase 2)
- LIPA (lipase A, lysosomal acid type)
- LIPC (lipase C, hepatic type)
- LIPE (lipase E, hormone sensitive type)
- LIPF (lipase F, gastric type)
- LIPG (lipase G, endothelial type)
- LPL (lipoprotein lipase)
- MGLL (monoglyceride lipase)
- MOGAT1 (monoacylglycerol O-acyltransferase 1)
- MOGAT2 (monoacylglycerol O-acyltransferase 2)
- MOGAT3 (monoacylglycerol O-acyltransferase 3)
- MTTP (microsomal triglyceride transfer protein)
- P4HB (prolyl 4-hydroxylase subunit beta)
- PLB1 (phospholipase B1)
- PNLIP (pancreatic lipase)
- PNLIPRP1 (pancreatic lipase related protein 1)
- PNLIPRP2 (pancreatic lipase related protein 2 (gene/pseudogene))
- PNPLA3 (patatin like domain 3, 1-acylglycerol-3-phosphate O-acyltransferase)
- PNPLA4 (patatin like domain 4, phospholipase and triacylglycerol lipase)
- SLC27A1 (solute carrier family 27 member 1)

Set: TG(18:0/20:5(5Z,8Z,11Z,14Z,17Z)/18:4(6Z,9Z,12Z,15Z))
Link: http://www.hmdb.ca/metabolites/HMDB45391
